# MP_PERSISTENT_RIGHT_6TH_PHARYNGEAL_ARCH_ARTERY

Organism: Mus musculus
Source: MSigDB 2026.2.Mm, Mammalian Phenotype Ontology

failure of right 6th pharyngeal arch artery regression

Members (7):
- Sh3pxd2a (SH3 and PX domains 2A)
- Traf6 (TNF receptor-associated factor 6)
- B9d2 (B9 protein domain 2)
- Smg9 (SMG9 nonsense mediated mRNA decay factor)
- Prrc2b (proline-rich coiled-coil 2B)
- Rpgrip1l (Rpgrip1-like)
- Tbx2 (T-box 2)

Exact source: MP:0013917
